# Irido-corneo-trabecular dysgenesis (disorder)

Organism: Homo sapiens
Source: DisGeNET, curated associations
Class: Congenital Abnormality

Associated genes (7):
- PAX6 (paired box 6): score 1.00; CTD, GENOMICS_ENGLAND, ORPHANET; 3 papers
- FOXC1 (forkhead box C1): score 0.62; GENOMICS_ENGLAND, ORPHANET; 4 papers
- PITX2 (paired like homeodomain 2): score 0.61; GENOMICS_ENGLAND, ORPHANET; 1 papers
- CYP1B1 (cytochrome P450 family 1 subfamily B member 1): score 0.45; ORPHANET; 3 papers
- FOXE3 (forkhead box E3): score 0.42; ORPHANET; 1 papers
- WDR37 (WD repeat domain 37): score 0.30; GENOMICS_ENGLAND; 1 papers
- FOXD3 (forkhead box D3): score 0.30; GENOMICS_ENGLAND; 1 papers

UMLS: C0344559
